microRNA set: hsa circ 0001564
Species: Homo sapiens
Database: miEAA, NPInter precursor

microRNAs (1):
hsa-mir-29c
